Set: periurethral tissue
Species: Homo sapiens
Database: Harmonizome dataset TISSUES Text-mining Tissue Protein Expression Evidence Scores
Description: Tissue around the urethra. (BRENDA Tissue and Enzyme Source Ontology, BTO_0005081)
Set type: tissue
Association: protein-tissue associations from automated text-mining of biomedical literature
Measurement: association by text-mining

Genes (14):
- BNC2 (basonuclin zinc finger protein 2)
- MEOX2 (mesenchyme homeobox 2)
- NPTXR (neuronal pentraxin receptor)
- FMOD (fibromodulin)
- MYH9 (myosin heavy chain 9)
- CASK (calcium/calmodulin dependent serine protein kinase)
- LUM (lumican)
- ATP11A (ATPase phospholipid transporting 11A)
- PGR (progesterone receptor)
- SEBOX (SEBOX homeobox)
- ESR2 (estrogen receptor 2)
- ESR1 (estrogen receptor 1)
- CD68 (CD68 molecule)
- AR (androgen receptor)
